Organism: Mus musculus
Source: Gene Ontology annotations
Aspect: biological process
Evidence codes: IEA electronic annotation; ISO sequence orthology

Genes annotated directly (1):
- Hdac6 (histone deacetylase 6): involved in, IEA; ISO

Further genes annotated to more specific terms (5):
Ctns, Fyn, Mpv17l, Mt3, Stat3

GO term: negative regulation of hydrogen peroxide metabolic process
Any process that decreases the frequency, rate or extent of the chemical reactions and pathways involving hydrogen peroxide.
Identifier: GO:0010727
Synonyms: negative regulation of hydrogen peroxide metabolism
Parent terms: is a regulation of hydrogen peroxide metabolic process; is a negative regulation of reactive oxygen species metabolic process
Regulates: negatively regulates hydrogen peroxide metabolic process
Child terms with annotated genes: negative regulation of hydrogen peroxide biosynthetic process (4); negative regulation of hydrogen peroxide catabolic process (1)
